S-methyl-5'-thioadenosine phosphorylase (MTAP)
Therapeutic Target Database, literature-reported target

Gene: MTAP
Synonyms: Methylthioadenosine phosphorylase; MTAPase; MTA phosphorylase; MSAP; 5'-methylthioadenosine phosphorylase
Class: Glycosyltransferases
EC number: EC 2.4.2.28
Function: Involved in the breakdown of MTA, a major by-product of polyamine biosynthesis. Responsible for the first step in the methionine salvage pathway after MTA has been generated from S-adenosylmethionine. Has broad substrate specificity with 6-aminopurine nucleosides as preferred substrates. Catalyzes the reversible phosphorylation of S-methyl-5'-thioadenosine (MTA) to adenine and 5-methylthioribose-1-phosphate.

Drugs by highest clinical status
Terminated: METHYLTHIOADENOSINE (inhibitor)
Investigative: 5'-Deoxy-5'-(Methylthio)-Tubercidin (inhibitor); Formycin (inhibitor)
